Organism: Mus musculus
Source: miEAA, GO Annotations indirect mature

microRNAs (1):
mmu-miR-15a-5p

microRNA set: fatty acid synthase activity (GO:0004312)
